microRNA set: opsin transport (GO:0036372)
Species: Mus musculus
Database: miEAA, GO Annotations indirect mature

microRNAs (3):
- mmu-miR-26a-5p
- mmu-miR-136-5p
- mmu-miR-24-3p
